Organism: Homo sapiens
Source: ChEA3 tissue library, breast
Content: genes co-expressed with the factor in samples of this tissue

Co-expressed genes (300):
RP5-874C20.7, RP5-874C20.6, LLNLF-191C12.1, YIPF1, CSAG3, MAGEA2, RP11-258C19.4, CALCOCO2, ENAH, CSAG1, PHF8, IRX2-DT, GAGE12H, PLEKHA8, CPD, MMUT, AC000041.8, KDELR2, CASP14, MAGEA12, YES1, GGCT, SLC30A6, MAGEA6, MAGEA2B,
IGHVII-44-2, SMC1A, IRX2, FAM8A1, MAGEA3, STX19, HOMER2P1, IP6K3, ST13, CSAG4, CEP70, TMPRSS15, STRN, UGT1A6, NIPSNAP2, FEZ1, HSD17B10, DEGS1, TAOK1, SPOCK3, CCZ1, C5orf22, FRG1EP, ZNF260, MBTD1,
ZMYM4, DLG3, PSME4, ZNF132, IGHV7-40, LMBRD2, ZFP69, MUC15, NT5DC1, PTPN20CP, SLC1A3, SRRD, CTD-3018O17.5, YWHAQ, PURB, PTP4A1P2, GOLPH3, ZNF569, CAPRIN1, AC012501.3, MRPL42P4, EPRS1, MIOS, CNTNAP4, ICE1,
TRAM1L1, PARP2, RNMT, RASL11B, CNOT6LP1, CCNB1IP1, RIMOC1, ZNF184, WARS1P1, BZW2, LINC03040, ZBTB21, GFPT1, SSR1, ZNF613, RP11-355O1.7, EFCAB7, ZMPSTE24, EIF2AK1, TAX1BP1, DENND11, CNOT1, MAGEA11, USP14, GSK3B,
MIMS2, PIK3C2A, PRKAA1, TMEM123, SOS1, ZNF304, TMEM106B, HIBADH, PLCH1, CTC-260E6.2, HEATR5B, OSBPL9, ACTR2, IGHVIII-38-1, PCYOX1, PDIK1L, ALDH3A2, WI2-2118C23.2, KRT38, NREP, CLCN3, PHEX, UMAD1, PPP2R3A, RP11-538P18.1,
GU182355.5, SLC25A17, PPP1CB, ME1, PREPL, EIF2S3, ZSCAN29, FPGT, OXCT1, PIK3R3, GNAI2P1, FBXO3, NAA11, DIO2, SLC31A1, IMPA2, RP11-697N18.1, PPIAP9, OR51B5, MARCHF6, COPB2, RANBP6, EPM2A, TMX2, TXNRD1,
TMLHE, MINAR1, USP46, AGO1, SPANXD, NADK2, QSER1, VAPA, IDH1, KMO, BRWD3, AC019185.2, ZNF227, EFR3A, DIO1, MTCO1P47, ETAA1, MTNAP1, EPHX1, ZNF189, COX15, ZNF615, PTH2R, MAGT1, VPS35,
WDR26, TRIM44, SEC63, NIPBL, ELMOD2, OSBPL11, RP11-313E4.1, ERLEC1, PHKB, RP4-725G10.4, GABRG2, PSPH, CTAG1B, RBMXL2, LANCL2, SORT1, RP13-254B10.1, RPS4XP3, SPRY3, RTN3, OMA1, NCKAP1, PDIA3, CCNB3, KDM5C,
RP1-102E24.6, CTB-85P21.1, ERMP1, ZNF836, ZNF322, LRRC31, USP9X, HMGN2P28, PDHX, DAP, RNF144B, RP11-458F8.1, FRG1CP, RANBP9, RP11-761N21.2, NUFIP2, UBE2Z, FOXR2, SLC30A9, CMTM4, TRAPPC11, SPAST, RBBP9, ST7L, CD164,
RPL23AP14, NANOGP7, TCP11L1, RP11-85G20.2, GALR2, SOCS2P1, FAM220A, RPS4XP1, RPS6KC1, KDM1B, ZNF112, G3BP2, ASS1, RP11-467N20.7, DCD, RBAK, TMED10P2, INSIG2, AC006539.2, EDEM3, IFNAR1, TMEM184C, FASTKD3, REN, UNC93B2,
ZSCAN23, RBM22P5, TMED2, ZFP91, AF131215.1, CEACAM16, MLLT11, SPIN4, EHF, RPS20P24, DUX4L27, ARV1, SLC39A9, ECM1P1, KIF1B, RP11-147K6.2, RP11-46A10.6, SLC35B3, TTBK2, RP11-339B21.8, ZNF616, WDR7, RP11-66N11.6, SLC35A5, UGT1A13P,
TRMT61B, CABP2, OSGEPL1, BECN2, SLC46A3, PIK3R4, ZNF436, OR13E1P, ATG14, RP11-211N8.6, THRA, TMEM209, IGLVIVOR22-2, RP11-322N21.2, CCSAP, RPL12P21, DUX4L37, RP11-81A22.5, ZHX1, RP11-314N2.2, KRTAP9-7, MARCKS, COG6, OSBP, CCT8L2

Transcription factor: ZSCAN31 (zinc finger and SCAN domain containing 31)
